Gene set: Gastrointestinal system disease
Species: Homo sapiens
Database: Enrichr library Jensen DISEASES
Set type: genes associated with a disease
Resource: http://diseases.jensenlab.org/

Genes (16):
ATXN2L, HABP2, HORMAD2, IL23R, MTMR3, NDRG4, NOD2, PUS10, SCAMP3, SLC7A10, SMAD3, SULT1A1, TAGAP, TCF4, ZGPAT, ZMIZ1
